Organism: Mus musculus (genes given as human orthologs)
Source: Harmonizome dataset MPO Gene-Phenotype Associations
Set type: phenotype
Association: gene-phenotype associations from phenotyping studies of knockout mice
Measurement: association by various assays depending on phenotype

Genes (8):
- MARVELD2 (MARVEL domain containing 2)
- RXRA (retinoid X receptor alpha)
- SOCS2 (suppressor of cytokine signaling 2)
- PRDM16 (PR/SET domain 16)
- FGFR2 (fibroblast growth factor receptor 2)
- OCLN (occludin)
- FGF10 (fibroblast growth factor 10)
- NKX3-1 (NK3 homeobox 1)

Gene set: abnormal salivary gland duct morphology
any structural anomaly of the tubular canals that carry saliva (Mammalian Phenotype Ontology, MP_0009517)
Link: http://www.informatics.jax.org/searches/Phat.cgi?id=MP:0009517
